Organism: Homo sapiens
Source: miEAA, GO Annotations mature

microRNAs (1):
- hsa-miR-181b-5p

microRNA set: positive regulation of macrophage proliferation (GO:0120041)
